Organism: Dictyostelium discoideum
Source: Gene Ontology annotations
Aspect: biological process
Evidence codes: IBA biological aspect of ancestor

Genes annotated directly (1):
- DDB_G0289081 (hypothetical protein): involved in, IBA

GO term: long-chain fatty-acyl-CoA metabolic process
The chemical reactions and pathways involving long-chain fatty-acyl-CoAs, any derivative of coenzyme A in which the sulfhydryl group is in a thioester linkage with a long-chain fatty-acyl group. A long-chain fatty acid has an aliphatic tail containing 13 to 22 carbons.
Identifier: GO:0035336
Synonyms: long-chain fatty acyl CoA metabolic process; long-chain fatty acyl-CoA metabolism
Parent terms: is a fatty-acyl-CoA metabolic process
